Organism: Homo sapiens
Source: Enrichr library Enrichr Users Contributed Lists 2020
Set type: gene lists contributed by users
Resource: https://maayanlab.cloud/Enrichr

Genes (226):
ZNF117, FER1L5, JPX, GPR143, ABHD3, DNAI1, ERCC6, INTS6, RAPSN, DIP2A, KIFC1, HAUS2, SMC4, KIF20B, GJB6, PLAGL2, HNRNPA3, ZWILCH, SUV39H2, ZCCHC9, ZBED4, CHEK2, ZNF208, LRRC66, TICRR,
REP15, PROSER1, SLC13A2, MBTD1, MTRF1, PSPH, TIA1, MIR17HG, NAALADL1, INTS4, TDG, CDC42BPG, CPSF7, PRKRA, IGSF1, CCNYL2, KNSTRN, ZNF490, SFI1, PEG10, LGR4, PM20D2, MED4, PROM2, DOT1L,
ZNF708, ARID3B, ZNF880, SLC12A9, MAL2, PAQR9, ANKRD13A, DGCR8, CROT, ANGEL1, LIG1, ZNF99, WBP4, SPATS2L, GPRC5D, NAA16, ZNF732, OVGP1, FBXO11, CKAP2, ZNF107, NCAPD2, NFYA, ESCO1, ZNF595,
XRCC3, PDCD7, NUDT15, ICE2, ZBTB34, PAXBP1, SVIP, CCDC150, FANCD2, DNAJC9, NREP, KCNJ3, MYO5C, DDX11L8, ZNF726, AGBL2, STRBP, SMARCA1, TTK, PRKCI, BORA, NKTR, PNISR, PASK, TLK1,
ZBTB5, DNMT3B, DDX12P, SUPT20H, DICER1, CYP4F22, RFXAP, TET1, CTDSPL2, PBX2, WDR33, DDX11, ZNF445, SLCO4C1, NUSAP1, ILF3, RAPH1, ARL6IP6, CCNL1, ALS2, NEK8, RTKN, PRDM4, DQX1, FAM217A,
CMYA5, TYW5, ZNF729, SFSWAP, LMNB1, CASP3, COMMD2, ABCC10, FZD5, MIS18A, GPALPP1, SMPD4, WBP11, RPIA, TTC3, KIF6, VRK1, SIRAL2, USP39, EXOSC8, ANKAR, SERPINA5, CHST13, XPO1, CATSPERQ,
DNA2, ACIN1, METTL21A, FBXO5, FNBP4, PRC1, RNF39, MXD1, ZNF716, MEP1A, ZNF91, HIC2, CDCA4, CLDN1, CSNK1G1, CCNB2, MEST, GPR137C, ZNF728, ACVR2B, ZNF90, PIF1, TMEM260, CCNYL1, SETDB2,
USPL1, BRD1, PPP1R21, ELF1, ARHGEF1, RARS2, CCNYL3, STX16, BLM, SKA3, MITD1, DNAH8, MAPK6, PHIP, GLDC, AFP, NAALAD2, LCTL, TTC21B, POLQ, RBFOX2, KBTBD7, ZNF718, AJUBA, GPC5,
PIK3R2, DBF4, DSCAML1, PRPF39, KATNBL1, CREB1, GALNT3, TSGA10, ARID3A, GRHL1, ENPP5, CBFA2T2, GTSE1, POLE2, USP37, SPOPL, ZFP14, RTTN, RGL3, C2CD5, CYP20A1, HELLS, DNMT1, PAN3, LSR,
IL1RAP

Gene set: GENE DLEU2 CORRELATION HCC PATIENTS
